Organism: Homo sapiens
Source: Enrichr library Rare Diseases AutoRIF Gene Lists
Set type: genes associated with a disease
Resource: https://amp.pharm.mssm.edu/geneshot/

Genes (42):
TES, ULK1, CD14, FOXP3, IKBKE, LBP, NUCLEOLIN, PDC, RACK1, AURKB, GBP5, CYLD, DDX41, MAVS, NFIB, MYD88, TIRAP, MYB, CEP350, TPM3, IKBKB, AIDA, IFI16, SIGIRR, EDA2R,
CHUK, TNF, AIM2, TRAF6, CD40, TRAF2, TANK, DAP, REN, IL2RA, TBK1, GNE, EDAR, PLAG1, TRAC, MAP2K7, CBLIF

Gene list: Trichoepithelioma multiple familial 2
